# regulation of myoblast fusion (GO:1901739)

Organism: Danio rerio
Source: FishEnrichr library GO Biological Process GeneRIF
Set type: genes linked to the term through PubMed papers that mention both

Genes (15):
alcama, alcamb, cav3, dcaf7, jam2a, jam2b, jam3b, lama2, mef2aa, mef2ab, mef2b, mef2ca, mef2cb, mef2d, tal1
